Gene set: BIOCARTA_NTHI_PATHWAY
Species: Homo sapiens
Database: MSigDB 2026.2.Hs, BioCarta pathways
Description: NFkB activation by Nontypeable Hemophilus influenzae. The role of Hemophilus influenzae in ear infections and chronic obstructive pulmonary disease includes the induction of an inflammatory response through activation of the transcription factor NF-kB. In addition to activation of inflammatory cytokine genes like IL-1 and TNF, H. influenzae activates TLR2 expression and genes involved in mucus production. Hemophilus influenzae activates NF-kB by multiple mechanisms, starting with activation of the Toll-like receptor 2 (TLR2) by the p16 protein in the H. influenzae outer membrane. TLR2 plays a key role in innate immune responses and is expressed in high levels in lymphoid cells as well as low levels in epithelial cells. The role of TLR2 was supported by blocking NF-kB activation with a dominant negative TLR2 and increasing it with transfection of a normal TLR2 gene. TLR2 in turn activates TAK1, which activates two divergent signaling pathways. One of these pathways leads to IkB kinase activation, IkB phosphorylation and degradation, releasing the NF-kB heterodimer to translocate into the nucleus and activate transcription of target genes. In the alternate pathway, TAK1 also activates NF-kB through a Map kinase pathway, activating p38 and NF-kB in a nuclear translocation independent manner. Investigation of the mechanisms of H. influenzae signaling involved in NF-kB activation may provide the information needed to develop better treatments for inflammatory conditions caused by this pathogen. Other pathways modulate the role of NF-kB in H. influenzae pathogenesis. Glucocorticoids widely used as anti-inflammatory drugs increase TLR2 activation by H. influenzae through the NIK/I-kB kinase pathway, while they repress the p38 dependent activation of NF-kB. The repression of the p38 pathway by glucocorticoids occurs through activation of the MAP kinase phosphatase-1 (MKP-1) which dephosphorylates and deactivates p38. Another aspect of the inflammatory response to H. influenzae infection is the production of excessive mucus, contributing to the overall symptoms of infection. NF-kB activation of the Muc2 gene contributes to mucus overproduction, in addition to H. influenzae activation of the TGF-beta receptor, activating SMAD transcription factors SMAD3 and SMAD4. Understanding mechanisms that modify H. influenzae signaling will contribute to further understanding the pathogenesis and treatment of ear infections and chronic obstructive pulmonary disease.

Members (23):
MAP3K7 CXCL8 MAP3K14 DUSP1 MAPK14 NFKBIA MAP2K6 TGFBR2 MYD88 CHUK IL1B CREBBP MAP2K3 IKBKB TNF RELA MAPK11 SMAD3 NFKB1 NR3C1 EP300 TGFBR1 SMAD4
